Organism: Mus musculus
Source: Gene Ontology annotations
Aspect: molecular function
Evidence codes: IBA biological aspect of ancestor; IDA direct assay; IEA electronic annotation; IMP mutant phenotype; ISO sequence orthology; ISS sequence or structural similarity

Genes annotated directly (16):
- Pla2g4e (phospholipase A2, group IVE): enables, IDA PMID:24413173
- Rs1 (retinoschisis (X-linked, juvenile) 1 (human)): enables, IDA PMID:17325137
- Snx3 (sorting nexin 3): enables, IDA PMID:19576982
- Wipi2 (WD repeat domain, phosphoinositide interacting 2): enables, ISO
- Plekhf1 (pleckstrin homology and FYVE domain containing 1): enables, IEA; ISO
- Plekha5 (pleckstrin homology domain containing A5): enables, IDA PMID:22037487; IBA
- Sh3pxd2b (SH3 and PX domains 2B): enables, IDA PMID:18959745; IEA
- Lancl2 (LanC (bacterial lantibiotic synthetase component C)-like 2): enables, IEA; ISO
- Sestd1 (SEC14 and spectrin domains 1): enables, IBA; IEA; ISO
- Snx5 (sorting nexin 5): enables, ISO; IEA
- Plcz1 (phospholipase C, zeta 1): enables, IEA; ISO
- Snx24 (sorting nexing 24): enables, IDA PMID:19576982
- Sh3pxd2a (SH3 and PX domains 2A): enables, IMP PMID:12615925; IEA
- Rubcnl (RUN and cysteine rich domain containing beclin 1 interacting protein like): enables, ISS; ISO
- Washc2 (WASH complex subunit 2): enables, ISO
- Veph1 (ventricular zone expressed PH domain-containing 1): enables, IBA

Genes annotated directly: enables, ISS; IEA; ISO (6):
- Jph2 (junctophilin 2)
- Obscn (obscurin, cytoskeletal calmodulin and titin-interacting RhoGEF)
- Phlda3 (pleckstrin homology like domain, family A, member 3)
- Pla2g4a (phospholipase A2, group IVA (cytosolic, calcium-dependent))
- Sap30l (SAP30-like)
- Tom1 (target of myb1 trafficking protein)

GO term: phosphatidylinositol-5-phosphate binding
Binding to phosphatidylinositol-5-phosphate, a derivative of phosphatidylinositol in which the inositol ring is phosphorylated at the 5' position.
Identifier: GO:0010314
Parent terms: is a anion binding; is a phosphatidylinositol phosphate binding
